# Paget Disease Extramammary

Organism: Homo sapiens
Source: Enrichr library DisGeNET
Set type: genes associated with a disease
Resource: https://www.disgenet.org

Genes (28):
- AKT1 (AKT serine/threonine kinase 1)
- AR (androgen receptor)
- CDH1 (cadherin 1)
- CTNNB1 (catenin beta 1)
- DLC1 (DLC1 Rho GTPase activating protein)
- ERBB2 (erb-b2 receptor tyrosine kinase 2)
- KRT19 (keratin 19)
- KRT20 (keratin 20)
- LIAT1 (ligand of ATE1)
- LITAF (lipopolysaccharide induced TNF factor)
- MAPK1 (mitogen-activated protein kinase 1)
- MAPK3 (mitogen-activated protein kinase 3)
- MMP19 (matrix metallopeptidase 19)
- MMP7 (matrix metallopeptidase 7)
- MUC5AC (mucin 5AC, oligomeric mucus/gel-forming)
- NEU1 (neuraminidase 1)
- NEURL1 (neuralized E3 ubiquitin protein ligase 1)
- NUCLEOLIN (nucleolin multifunctional protein)
- PIK3CA (phosphatidylinositol-4,5-bisphosphate 3-kinase catalytic subunit alpha)
- PIK3CB (phosphatidylinositol-4,5-bisphosphate 3-kinase catalytic subunit beta)
- PIK3CD (phosphatidylinositol-4,5-bisphosphate 3-kinase catalytic subunit delta)
- PIK3CG (phosphatidylinositol-4,5-bisphosphate 3-kinase catalytic subunit gamma)
- PTK2 (protein tyrosine kinase 2)
- RAF1 (Raf-1 proto-oncogene, serine/threonine kinase)
- STAT5A (signal transducer and activator of transcription 5A)
- TP53 (tumor protein p53)
- TSC1 (TSC complex subunit 1)
- ZHX2 (zinc fingers and homeoboxes 2)
